CPA2 (Saccharomyces cerevisiae): relations recorded in curated interaction databases

CPA2 interacts with ATG12 (IntAct/BioGRID) [PMID 11805837]; CCR4 (BioGRID) [PMID 29158339]; CCT4 (IntAct) [PMID 16429126]; CCT8 (IntAct) [PMID 16429126]; CDC123 (IntAct) [PMID 16429126]; CLN2 (IntAct) [PMID 16429126]; CPA1 (IntAct/BioGRID) [PMID 16429126, 16554755]; FAS1 (IntAct/BioGRID) [PMID 16429126]; HAT1 (IntAct) [PMID 16429126]; IDH2 (IntAct) [PMID 16429126]; PRO1 (IntAct) [PMID 16429126]; PSD2 (IntAct) [PMID 16429126]; RAD51 (IntAct/BioGRID) [PMID 11805826, 16429126]; RFC2 (IntAct/BioGRID) [PMID 11805837]; RPL18A (IntAct) [PMID 16429126]; RPL35A (IntAct) [PMID 16429126]; RPL36A (IntAct) [PMID 16429126]; RPL38 (IntAct) [PMID 16429126]; RPN1 (BioGRID) [PMID 18757749]; RPN2 (IntAct) [PMID 16429126]; SSA2 (IntAct) [PMID 16429126]; TOP2 (IntAct) [PMID 16429126]; USO1 (IntAct) [PMID 16429126].
CPA2 is in a complex with CPA1 (IntAct) [PMID 206535, 8626695, 14681455].